store-operated calcium entry
Xenopus laevis, Gene Ontology annotations

A calcium ion entry mechanism in the plasma membrane activated by the depletion of calcium ion from the internal calcium ion store in the endoplasmic reticulum.

Identifier: GO:0002115
Synonyms: capacitative calcium entry; SOCE; store-operated calcium import
Parent terms: is a calcium ion transport
Aspect: biological process
Evidence codes: ISS sequence or structural similarity

Genes annotated directly (1):
- orai1.S (ORAI calcium release-activated calcium modulator 1 S homeolog): acts upstream of or within, ISS
